independent
Homo sapiens, Harmonizome dataset GeneRIF Biological Term Annotations

Set type: biological term
Association: gene-biological term associations from literature-supported statements describing functions of genes
Measurement: association by literature curation

Genes (2084):
A1CF, A2M, AAGAB, ABCA1, ABCA2, ABCA3, ABCA4, ABCB1, ABCC1, ABCC11, ABCC3, ABCC4, ABCC5, ABCG2, ABCG5, ABCG8, ABL1, ACAT1, ACE, ACE2, ACHE, ACKR3, ACO1, ACTA1, ACTN4,
ACVR2B, ACVRL1, ADA, ADAM10, ADAM12, ADAM17, ADAM33, ADAM9, ADAMTS5, ADAMTS9, ADAR, ADCYAP1R1, ADGRE5, ADGRV1, ADH1B, ADIPOQ, ADIPOR1, ADIPOR2, ADIPQTL3, ADM, ADRA1A, ADRA2A, ADRA2B, ADRB1, ADRB2,
ADRB3, AFP, AGER, AGO2, AGR2, AGR3, AGT, AGTR1, AHI1, AHRR, AHSG, AICDA, AIF1, AIM2, AIP, AKR1B10, AKT1, AKT2, ALB, ALCAM, ALDH1A1, ALDH1A3, ALDH2, ALK, ALOX15,
ALOX5AP, ALPL, ALYREF, AMACR, AMELX, AMFR, AMH, ANGPT2, ANGPTL2, ANXA1, ANXA2, ANXA3, ANXA5, AOC3, AP3M1, APAF1, APC, APEX1, APLN, APOA1, APOA5, APOB, APOBEC3C, APOBEC3G, APOC1,
APOC3, APOE, APOH, APOL1, APOM, APP, AQP1, AQP2, AQP3, AQP4, AQP5, AR, ARFGEF1, ARG1, ARHGDIA, ARHGEF11, ARID1A, ARID4B, ARID5B, ARL13B, ARMS2, ARR3, ARRB1, ARRB2, ARRDC3,
ARRDC4, ASIC3, ASL, ASNS, ASS1, ASXL1, ATF2, ATG16L1, ATG5, ATG9A, ATM, ATP2A2, ATP4A, ATP6AP2, ATP8B1, ATR, ATRX, AURKA, AVEN, AVP, AVPR1A, AXL, AZGP1, B2M, BAALC,
BACH2, BAD, BAK1, BANP, BAP1, BAX, BBC3, BCAP31, BCAR1, BCHE, BCL2, BCL2L1, BCL2L11, BCL2L12, BCL6, BCL6B, BCR, BDH2, BDNF, BECN1, BGLAP, BGN, BHLHE40, BIN1, BIRC2,
BIRC3, BIRC5, BIRC6, BIRC7, BLCAP, BLM, BLMH, BLVRA, BMI1, BMP2, BMP4, BMPR1B, BMPR2, BMX, BNIP3, BNIP3L, BOLL, BRAF, BRCA1, BRCA2, BRIP1, BRMS1, BSG, BST2, BTBD7,
BTC, BTK, BTNL2, BUB1B, BUD23, C2, C3, C4A, C4B, CA9, CACNA1C, CACNB3, CADM1, CADM2, CALCA, CALHM1, CALR, CAMP, CANX, CAPN10, CAPN2, CAPN3, CARD8, CASP1, CASP10,
CASP3, CASP8, CASP9, CASQ2, CASR, CAV1, CBFB, CBL, CBS, CBX4, CCAR2, CCDC28B, CCDC88A, CCKBR, CCL18, CCL2, CCL21, CCL22, CCL3, CCL4, CCL5, CCN1, CCN2, CCN3, CCN5,
CCNA2, CCNB1, CCND1, CCND3, CCNE1, CCNE2, CCNH, CCNI, CCNT1, CCR1, CCR10, CCR2, CCR5, CCR6, CCR7, CD14, CD151, CD163, CD19, CD1A, CD1D, CD209, CD24, CD244, CD247,
CD274, CD2AP, CD33, CD34, CD36, CD38, CD40, CD40LG, CD44, CD46, CD47, CD48, CD6, CD68, CD69, CD74, CD79B, CD82, CD83, CD8A, CDC14A, CDC25C, CDC42, CDC7, CDCA5,
CDCP1, CDH1, CDH17, CDH2, CDH3, CDH4, CDH5, CDK1, CDK11A, CDK14, CDK2, CDK4, CDK5RAP3, CDK6, CDK9, CDKAL1, CDKN1A, CDKN1B, CDKN1C, CDKN2A, CDKN2A-AS1, CDKN2B, CDO1, CDT1, CDY1,
CEACAM3, CEACAM5, CEBPA, CEBPB, CELA3B, CENPA, CENPH, CEP164, CETP, CFAP91, CFB, CFH, CFHR5, CFLAR, CFTR, CGA, CGB3, CHAC1, CHD1L, CHEK1, CHEK2, CHGA, CHI3L1, CHIT1, CHKA,
CHRM2, CHRM3, CHRNA3, CHRNA4, CHRNA5, CHRNA7, CHRNB4, CHST11, CHST6, CHUK, CIAPIN1, CIDEC, CIITA, CIP2A, CKAP2, CKAP4, CKAP5, CKS1B, CKS2, CLCN5, CLDN7, CLEC16A, CLEC4M, CLEC7A, CLN3,
CLOCK, CLSPN, CLTC, CLU, CMYA5, CNDP1, CNOT2, CNR1, CNR2, CNTNAP2, COIL, COL13A1, COL18A1, COL1A1, COL2A1, COL4A3, COL6A4P1, COLQ, COMMD1, COMP, COMT, COPS5, CP, CPAP, CPB2,
CPT1A, CR1, CREBBP, CRH, CRHR1, CRLF1, CRLS1, CRP, CRY1, CRYAB, CSF1, CSF1R, CSF2, CSF2RA, CSF3, CSF3R, CSNK1D, CSNK2A1, CSPG4, CST3, CTAG1B, CTBP1, CTF1, CTHRC1, CTLA4,
CTNNA3, CTNNB1, CTNNBIP1, CTNND1, CTSB, CTSD, CTSL, CTSS, CUBN, CUL4A, CX3CL1, CX3CR1, CXADR, CXCL1, CXCL10, CXCL12, CXCL16, CXCL2, CXCL5, CXCL8, CXCR2, CXCR3, CXCR4, CXCR6, CXXC5,
CYBA, CYBB, CYP11A1, CYP11B2, CYP17A1, CYP19A1, CYP1A1, CYP1A2, CYP1B1, CYP24A1, CYP27B1, CYP2A6, CYP2B6, CYP2C19, CYP2C9, CYP2D6, CYP2E1, CYP2S1, CYP3A4, CYP3A5, CYP46A1, CYP7A1, DAB2, DACH1, DACT1,
DAG1, DAPK1, DAXX, DAZL, DCC, DDAH1, DDB1, DDIT3, DDR2, DDX39B, DDX5, DEFB103B, DEFB104A, DEK, DERL2, DESI2, DGCR8, DGKZ, DHCR7, DHPS, DIABLO, DICER1, DISC1, DISP1, DIXDC1,
DKK1, DKK3, DLC1, DLEC1, DLL1, DLL4, DMD, DMTN, DNAJA3, DNAJB6, DNASE1L2, DNM1, DNM2, DNMT1, DNMT3A, DNMT3B, DOCK1, DOCK2, DOCK4, DPP4, DPP8, DPP9, DR1, DRD2, DRD3,
DRD4, DROSHA, DSC2, DSG2, DSP, DSTYK, DUSP1, DUSP4, DUSP6, DVL2, DVL3, DYNLL1, E2F1, EBF1, EBF3, ECE1, ECM1, EDN1, EDN2, EDNRA, EDNRB, EEA1, EEF2, EGF, EGFL7,
EGFR, EGLN1, EGLN2, EGLN3, EGR1, EI24, EIF2A, EIF2AK1, EIF2AK2, EIF2S1, EIF4A2, EIF4EBP1, EIF4G1, EIF5A2, ELANE, ELAVL1, ELK1, ELOVL5, EMP1, EMSY, ENAM, ENDOG, ENG, ENGASE, ENHO,
ENO2, ENPP1, ENTPD1, ENTPD4, EP300, EPAS1, EPCAM, EPHA1, EPHA2, EPHA5, EPHA7, EPHB1, EPHB2, EPHB4, EPO, EPS8, ERAP1, ERBB2, ERBB3, ERBB4, ERCC1, ERCC2, ERCC4, ERCC5, ERCC6,
ERG, ESM1, ESR1, ESR2, ETS1, ETV1, ETV4, ETV6, EVC2, EVI5, EWSR1, EXO1, EZH2, EZR, F10, F11, F11R, F12, F13A1, F2, F2R, F2RL1, F3, F5, F7,
F8, F9, FAAH, FABP1, FABP3, FABP4, FADD, FAM20A, FANCE, FAS, FASLG, FAT1, FBN1, FBXW7, FCER1A, FCGBP, FCGR1A, FCGR2A, FCGR2B, FCGR3A, FCMR, FCN2, FES, FEZ1, FEZF1,
FEZF2, FGA, FGB, FGF2, FGF21, FGF23, FGF7, FGFR1, FGFR2, FGFR3, FGFR4, FGFRL1, FGG, FH, FHIT, FHL2, FHL3, FIP1L1, FIS1, FLG, FLI1, FLNA, FLOT2, FLT1, FLT3,
FLT4, FN1, FNDC5, FOLH1, FOS, FOSB, FOXA1, FOXC2, FOXM1, FOXO1, FOXO3, FOXP1, FOXP3, FOXQ1, FPR2, FSCN1, FSHR, FST, FTH1, FTL, FTO, FUT1, FXR1, FYN, G6PD,
GAB2, GABRA1, GABRA2, GABRR1, GADD45A, GAL, GAPVD1, GAS6, GATA1, GATA3, GATA4, GATA6, GBA1, GC, GCG, GCH1, GCKR, GCLM, GDF15, GDI2, GGT1, GGT2P, GH1, GHR, GHRHR,
GHRL, GHSR, GINS1, GIPR, GJA1, GJA4, GJB2, GKN1, GLI1, GLI2, GLRA1, GMDS, GNA12, GNAI1, GNAS, GNB3, GNL3, GOLIM4, GOLPH3, GOT1, GP1BA, GP6, GPC5, GPR68, GPT,
GPX1, GPX3, GPX4, GRAMD4, GRB2, GRB7, GREM1, GRHPR, GRIK1, GRIN2B, GRK2, GRM3, GRM5, GRM7, GRN, GSK3B, GSN, GSTA1, GSTM1, GSTO2, GSTP1, GSTT1, GZMB, H2AX, H3-4,
HACE1, HAMP, HAVCR1, HAVCR2, HBA1, HCAR2, HCK, HCRTR1, HDAC2, HDAC3, HDAC4, HDAC6, HDGF, HELB, HES1, HES6, HESX1, HFE, HGF, HGS, HIC1, HIF1A, HIF1AN, HINT1, HIPK2,
HK2, HLA-A, HLA-B, HLA-C, HLA-DPB1, HLA-DQB1, HLA-DRB1, HLA-F, HLA-G, HMGA1, HMGA2, HMGB1, HMGCR, HMMR, HMOX1, HNF4A, HNRNPLL, HOTAIR, HOXA13, HOXA9, HOXB4, HOXB7, HP, HPGD, HPRT1,
HPSE, HRAS, HRC, HRH1, HS3ST2, HSD11B1, HSD17B4, HSF1, HSF4, HSPA5, HSPB1, HSPB2, HSPB7, HSPE1, HTATIP2, HTN3, HTR1A, HTR2A, HTR2C, HTR4, HTRA1, HTRA3, IAPP, ICAM1, ID1,
ID2, IDE, IDH1, IDH2, IDO1, IFIT3, IFNA1, IFNAR1, IFNB1, IFNG, IFNL3, IGES, IGF1, IGF1R, IGF2, IGF2-AS, IGF2BP1, IGF2BP3, IGF2R, IGFBP1, IGFBP2, IGFBP3, IGFBP5, IGFBP7, IGH,
IGKC, IKBKB, IKBKE, IKBKG, IKZF1, IKZF3, IL10, IL12A, IL12B, IL13, IL15, IL16, IL17A, IL17RA, IL18, IL18R1, IL18RAP, IL1A, IL1B, IL1RN, IL2, IL21, IL21R, IL23A, IL23R,
IL24, IL27, IL2RA, IL2RB, IL31, IL32, IL33, IL33R, IL34, IL36A, IL37, IL3RA, IL4, IL4R, IL5RA, IL6, IL6R, IL6ST, IL7, IL7R, ILK, IMMP2L, IMPDH1, INF2, ING1,
ING2, ING5, INHA, INHBA, INHBB, INO80, INPP5E, INS, INSIG2, INSL3, IPO8, IQGAP1, IRAK1, IRAK4, IREB2, IRF1, IRF3, IRF4, IRF5, IRF6, IRF8, IRF9, IRS1, ISCU, ITCH,
ITGA2, ITGA2B, ITGA3, ITGA4, ITGA8, ITGAE, ITGAL, ITGAM, ITGAV, ITGB1, ITGB2, ITGB3, ITGB4, ITLN1, ITPR1, ITSN1, JAG1, JAK1, JAK2, JAK3, JUN, JUNB, KAT2B, KAT5, KAT7,
KAT8, KAZN, KCNA2, KCNA3, KCNA5, KCNB1, KCNH1, KCNJ11, KCNJ15, KCNJ18, KCNJ5, KCNMA1, KCNMB1, KCNN4, KCNQ1, KCNQ1OT1, KCNV2, KDM4A, KDM5C, KDR, KEAP1, KIAA1217, KIF11, KIF14, KIF2C,
KIF6, KIFC2, KIR2DS2, KIR3DL1, KIR3DS1, KIT, KL, KLB, KLF12, KLF17, KLF4, KLF6, KLHL20, KLK1, KLK10, KLK11, KLK13, KLK14, KLK15, KLK3, KLK5, KLK6, KLK7, KLK8, KLRK1,
KMO, KNG1, KPNA2, KRAS, KRT12, KRT17, KRT18, KRT19, L1CAM, LACRT, LAMC2, LAMP3, LAMTOR5, LAPTM4B, LATS2, LAX1, LCAT, LCK, LCN2, LCT, LDHA, LDHB, LDLR, LEF1, LEP,
LEPQTL1, LEPR, LGALS1, LGALS3, LGALS3BP, LGALS8, LGALS9, LIMK1, LIMS1, LIN28A, LIPC, LIPE, LIPG, LMAN1, LMNA, LMTK3, LMX1B, LOXL1, LPA, LPAR1, LPCAT1, LPL, LRP2, LRP5, LRP6,
LRP8, LRRC32, LRRK2, LSM1, LTB4R, LTB4R2, LTC4S, LY96, LYN, MACC1, MACIR, MACROH2A1, MAD2L1, MAD2L2, MAF, MAGED1, MAGED4B, MAML1, MAOA, MAOB, MAP1LC3A, MAP2, MAP2K1, MAP2K2, MAP2K4,
MAP2K5, MAP3K14, MAP3K20, MAP3K5, MAP3K7, MAP4K4, MAPK1, MAPK12, MAPK14, MAPK3, MAPK6, MAPK7, MAPK8, MAPK8IP1, MAPK9, MAPRE3, MAPT, MASP2, MATN3, MBL2, MC1R, MC4R, MCFD2, MCL1, MCM3,
MCM7, MCOLN1, MCPH1, MCRS1, MDC1, MDM2, MDM4, MECOM, MECP2, MEF2A, MEFV, MEN1, MEOX2, MET, MFAP5, MFN1, MFN2, MGMT, MGP, MICA, MICB, MIF, MIR1-1, MIR100, MIR10A,
MIR10B, MIR124-2, MIR124-3, MIR125A, MIR125B1, MIR125B2, MIR126, MIR128-1, MIR132, MIR137, MIR141, MIR146A, MIR150, MIR15A, MIR16-1, MIR181A2, MIR182, MIR185, MIR187, MIR203A, MIR20A, MIR21, MIR210, MIR214, MIR221,
MIR222, MIR23A, MIR24-1, MIR24-2, MIR27A, MIR30C1, MIR30C2, MIR3151, MIR320A, MIR328, MIR34A, MIR34B, MIR374B, MIR375, MIR499A, MIR9-1, MIR9-2, MIR9-3, MIR92A1, MIR92A2, MIRLET7B, MIRLET7E, MKI67, MKS1, MLANA,
MLH1, MLNR, MME, MMP1, MMP12, MMP14, MMP2, MMP21, MMP26, MMP3, MMP7, MMP8, MMP9, MOG, MPO, MRC1, MRE11, MRTFA, MRTFB, MS4A1, MSH2, MSI1, MSLN, MSMB, MSN,
MSR1, MSRA, MST1, MST1R, MSX1, MSX2, MT-ATP6, MT1A, MTA1, MTA3, MTAP, MTF1, MTHFD1, MTHFR, MTNR1B, MTOR, MTR, MTRR, MTTP, MUC1, MUC12, MUC13, MUC15, MUC16, MUC2,
MUC4, MUC5B, MUTYH, MYBBP1A, MYBL2, MYBPC3, MYBPH, MYC, MYCN, MYD88, MYH10, MYH9, MYO7A, MYOC, MYOG, MYOZ2, NALCN, NAMPT, NANOG, NAPSA, NAT1, NAT2, NBN, NCAM1, NCK1,
NCK2, NCOA1, NCOA3, NCOR1, NCOR2, NCSTN, NDP, NDRG1, NDRG2, NEDD4L, NEDD9, NEK2, NELFE, NES, NEWENTRY, NF1, NFAT5, NFATC1, NFATC2, NFE2L2, NFKB1, NFKB2, NFKBIA, NGF, NGFR,
NHEJ1, NHS, NKX2-1, NLGN4X, NLK, NLRP3, NME1, NME2, NNMT, NOD2, NOS1, NOS1AP, NOS2, NOS3, NOTCH1, NOTCH2, NOTCH3, NOX1, NOX4, NPAT, NPC1, NPHP4, NPLOC4, NPM1, NPPA,
NPPB, NPPC, NPR3, NPY, NQO1, NR0B1, NR0B2, NR1H4, NR1I2, NR1I3, NR2C2, NR3C1, NR4A1, NR4A2, NR5A2, NRAS, NRCAM, NRG1, NRP1, NRXN1, NSF, NSMCE2, NT5E, NTRK1, NTRK2,
NUCLEOLIN, NXPH1, ODC1, OGDH, OGG1, OLR1, OPA1, OPRD1, OPRM1, ORAI1, ORAI3, OSM, OXTR, P2RX4, P2RX7, P2RY12, P4HA1, PABPC1, PABPN1, PADI4, PAEP, PAGR1, PAH, PAIP1, PAK1,
PANX1, PANX3, PAPOLG, PAPPA, PARK7, PARP1, PARVB, PAX3, PAX6, PAX7, PAX8, PBK, PBX3, PCA3, PCDH1, PCDH10, PCDH17, PCNA, PCSK9, PDCD1, PDCD6IP, PDE6D, PDGFRA, PDGFRB, PDK1,
PDK2, PDLIM2, PDLIM4, PDPK1, PDPN, PDX1, PDZK1IP1, PEBP1, PEBP4, PECAM1, PELP1, PEPD, PEX19, PGF, PGR, PHACTR1, PHB1, PHF11, PHIP, PI16, PIAS1, PIAS3, PIAS4, PICALM, PIGF,
PIK3C2A, PIK3C3, PIK3CA, PIK3CG, PIK3R1, PIM1, PIN1, PINK1, PINX1, PITX2, PIWIL1, PKD1, PKD2, PLA2G10, PLA2G2A, PLA2G2D, PLA2G4A, PLA2G6, PLA2G7, PLAAT4, PLAT, PLAU, PLAUR, PLCB2, PLCG1,
PLEKHA1, PLG, PLK1, PLK3, PLS3, PLSCR1, PLTP, PMCH, PMEL, PML, PMP22, PMS2, PNPLA2, PNPLA3, PNPLA4, POC1A, POC1B, PODXL, POLH, POLQ, POLR2J, PON1, PON2, POPDC3, POR,
PORCN, POSTN, POU1F1, POU3F4, POU5F1, PPARA, PPARD, PPARG, PPARGC1A, PPIA, PPM1B, PPP1R9B, PPP2R5C, PPP4C, PPP4R4, PRAME, PRDM9, PREX2, PRF1, PRG4, PRKAA1, PRKAB1, PRKACB, PRKCA, PRKCB,
PRKCD, PRKCE, PRKCZ, PRKDC, PRKG1, PRKN, PRL, PRLR, PRMT5, PRNP, PROC, PROCR, PRODH, PROM1, PROP1, PROS1, PROZ, PRR13, PRSS2, PRSS8, PRTN3, PRUNE1, PSEN1, PSEN2, PSENEN,
PSMB10, PSMB5, PSMB6, PSMB8, PSMB9, PSMD4, PTAFR, PTCH1, PTEN, PTGDS, PTGER4, PTGES3, PTGS2, PTH, PTH1R, PTK2, PTK7, PTN, PTOV1, PTP4A3, PTPN11, PTPN12, PTPN13, PTPN22, PTPN23,
PTPN6, PTPRB, PTPRC, PTPRD, PTPRU, PTPRZ1, PTTG1, PTX3, PXN, PYCARD, PYGB, PYY, QKI, QRFP, RAB31, RAB3GAP1, RABGEF1, RAC1, RACGAP1, RACK1, RAD17, RAD50, RAD51, RAD51B, RAF1,
RAG1, RAG2, RALA, RAN, RAPGEF1, RARA, RARB, RASD2, RASGRF1, RASGRF2, RASSF1, RB1, RB1CC1, RBCK1, RBM15, RBM3, RBMXL2, RBP4, RCHY1, RECK, RECQL5, REG1A, REG4, RELA, RELN,
REN, REST, RETN, REV1, RFC3, RFX1, RGS2, RHD, RHEB, RHOA, RHOG, RICTOR, RIGI, RLN1, RN7SK, RNF135, RNF2, RNF7, RNF8, RNLS, ROBO2, ROCK1, ROR2, RORC, RPA1,
RPL22, RPL3, RPL36, RPS19, RPS6, RPS6KA4, RPS6KA6, RPS6KB1, RPSA, RS1, RTN4, RUNDC3B, RUNX1, RUNX1T1, RUNX3, RXRA, RYR1, RYR2, S100A12, S100A2, S100A4, S100A7, S100A8, S100B, S100P,
SAA1, SALL4, SATB1, SCARB1, SCGB3A1, SCN5A, SCN8A, SCNN1G, SDC1, SDC4, SDCBP, SEC62, SEL1L, SELE, SELENOP, SELL, SELP, SELPLG, SEMA4D, SENP1, SENP2, SENP3, SERPINA1, SERPINA10, SERPINA12,
SERPINA3, SERPINB5, SERPIND1, SERPINE1, SERPINE2, SERPINF1, SERPINF2, SERPING1, SERPINI1, SET, SETD7, SF3B1, SFN, SFRP4, SFRP5, SFTPA1, SFTPC, SFTPD, SGK1, SHBG, SHC1, SHC3, SHH, SHOX, SHOX2,
SIM1, SIRPA, SIRPG, SIRT1, SIRT2, SIRT3, SIX1, SKAP1, SKIC2, SKP2, SLBP, SLC10A1, SLC11A1, SLC12A2, SLC12A5, SLC16A4, SLC18A2, SLC19A1, SLC19A2, SLC1A1, SLC1A2, SLC1A6, SLC22A1, SLC22A12, SLC22A4,
SLC22A5, SLC24A2, SLC29A1, SLC2A1, SLC2A10, SLC2A4, SLC2A9, SLC30A4, SLC30A8, SLC40A1, SLC5A1, SLC5A5, SLC6A3, SLC6A4, SLC7A11, SLC7A5, SLC8A1, SLC8A3, SLC9A3, SLC9A5, SLCO1B1, SLCO2B1, SMAD1, SMAD2, SMAD3,
SMAD4, SMAD6, SMAD7, SMARCA2, SMARCA4, SMARCB1, SMG1, SMN1, SMN2, SNAI1, SNAI2, SNCA, SNCG, SNRNP70, SNW1, SNX1, SNX5, SOAT1, SOAT2, SOCS1, SOCS2, SOCS3, SOD1, SOD2, SORL1,
SOST, SOX1, SOX11, SOX2, SOX4, SOX7, SP1, SP3, SPAG4, SPDYA, SPG7, SPHK2, SPINK1, SPP1, SPRR2B, SPRY2, SQLE, SQSTM1, SRC, SRD5A1, SRD5A2, SREBF1, SREBF2, SRF, SRGN,
SRI, SRPX, SSRP1, SST, SSTR2, SSTR3, ST14, ST2, ST3GAL6, ST6GAL1, ST8SIA1, STAG2, STARD10, STAT1, STAT2, STAT3, STAT4, STAT5A, STAT5B, STAT6, STC1, STEAP4, STIM1, STK11, STK16,
STK33, STK38, STK38L, STK39, STMN1, STOX1, STUB1, STX1A, STYK1, SUMF2, SUMO1, SUPT16H, SUV39H1, SV2C, SYK, SYVN1, TAC1, TACC1, TACR1, TACSTD2, TAP1, TAP2, TARBP2, TARDBP, TAS1R1,
TAS1R2, TAS1R3, TBC1D1, TBCD, TBP, TBX21, TBXA2R, TCF21, TCF3, TCF4, TCF7L2, TCN2, TERT, TES, TET1, TET2, TF, TFAP2A, TFAP2B, TFF1, TFF3, TFIP11, TFPI, TFPI2, TFRC,
TGFA, TGFB1, TGFBR1, TGFBR2, TGFBR3, TGM2, TGM4, THBD, THBS1, THRB, TIAM1, TIGAR, TIMELESS, TIMP1, TIMP2, TIMP3, TJP2, TK1, TKTL1, TLE1, TLE3, TLR10, TLR2, TLR3, TLR4,
TLR5, TLR6, TLR7, TLR9, TMEFF2, TMEM67, TMPRSS2, TMPRSS4, TMPRSS6, TMPRSS9, TNC, TNF, TNFAIP2, TNFAIP3, TNFAIP8, TNFRSF10A, TNFRSF10B, TNFRSF10D, TNFRSF11B, TNFRSF13B, TNFRSF1A, TNFRSF1B, TNFRSF8, TNFSF10, TNFSF11,
TNFSF12, TNFSF13, TNFSF13B, TNFSF4, TNK2, TNNI3, TNNT1, TNNT2, TOMM40, TOMM70, TOP2A, TOP3B, TOR1A, TP53, TP53BP1, TP53BP2, TP63, TP73, TPM1, TPMT, TPP2, TPT1, TRA2B, TRAF1, TRAF3IP2,
TRAF6, TREM1, TRIM22, TRIM41, TRIM5, TRPC3, TRPC4, TRPC5, TRPM7, TRPS1, TRPV1, TSC1, TSC2, TSC22D1, TSG101, TSHR, TTC7B, TTLL5, TTN, TTR, TUBB3, TUT4, TXN, TXNIP, TXNL1,
TYMP, TYMS, TYROBP, TYRP1, UBAC2, UBASH3A, UBC, UBD, UBE2B, UBE2I, UBQLN1, UBR4, UBR5, UCHL1, UCN, UCN2, UCP1, UCP2, UCP3, UFD1, UGCG, UGT1A1, UGT1A10, UGT1A6, UGT2B7,
UHMK1, UHRF1, ULBP2, ULK1, UNC5B, UOX, UPP1, USF1, USP14, USP18, USP19, USP21, USP28, USP7, UTS2, UTS2R, VAV1, VAV2, VCAM1, VCAN, VCP, VDAC1, VDR, VEGFA, VEGFC,
VHL, VIM, VIPR1, VKORC1, VPREB1, VPS52, VPS53, VPS54, VRK1, VSNL1, VTN, VWF, WAS, WASF1, WASF2, WBP1L, WEE1, WFDC2, WIF1, WNK3, WNT3A, WRAP53, WRN, WT1, WWOX,
XBP1, XDH, XIAP, XPA, XPC, XPO1, XPO7, XRCC1, XRCC3, XRCC4, XRCC5, XRCC6, YAP1, YBX1, YWHAE, YWHAG, YY1, YY1AP1, ZAP70, ZBP1, ZBTB17, ZC3H10, ZDHHC17, ZEB1, ZEB2,
ZFPM1, ZFPM2, ZMYND10, ZNF175, ZNF366, ZNF689, ZNF699, ZNF703, ZP4
